Phenotype: cell cycle progression: decreased
Species: Saccharomyces cerevisiae S288C
Database: Saccharomyces Genome Database phenotype annotations
Description: Progression of cells through the mitotic cell cycle.
Child terms with annotated genes: cell cycle progression: decreased (sodium chloride) (1)

Genes whose perturbation gives this phenotype (1):
- YPT1 (Rab family GTPase YPT1): conditional, classical genetics, reduced temperature (14°C), 70% of synchronized unbudded cells arrest as small budded cells, while the rest remain unbudded PMID:3302675

Further genes annotated to more specific terms (1):
SSK2
